Organism: Homo sapiens
Source: Harmonizome dataset COSMIC Cell Line Gene CNV Profiles
Set type: cell line
Association: gene-cell line associations by copy number variation of gene across cell lines
Measurement: copy number variation by microarray

High copy number (4):
MIR1205, LINC02912, MIR1204, PVT1

Low copy number (8):
- PAPSS2 (3'-phosphoadenosine 5'-phosphosulfate synthase 2)
- ATAD1 (ATPase family AAA domain containing 1)
- CFL1P1 (cofilin 1 pseudogene 1)
- KLLN (killin, p53 regulated DNA replication inhibitor)
- PTEN (phosphatase and tensin homolog)
- NEGR1 (neuronal growth regulator 1)
- AMY2A (amylase alpha 2A)
- AMY1A (amylase alpha 1A)

Set: SK-PN-DW
disease: retroperitoneal; malignant; primitive neuroectodermal tumor (Cell Line Ontology, CLO_0009064)
